Curated Gene Ontology annotations of one organism
Evidence codes: EXP inferred from experiment

extracellular region (cellular component, GO:0005576)
- THI2 (Crambin): located in, EXP PMID:6895315

Organism: Crambe hispanica subsp. abyssinica
